Organism: Rattus norvegicus
Source: Gene Ontology annotations
Aspect: biological process
Evidence codes: IBA biological aspect of ancestor; IEA electronic annotation; ISO sequence orthology

Genes annotated directly (2):
- Dact2 (dishevelled-binding antagonist of beta-catenin 2): involved in, IBA; IEA; ISO
- Lefty1 (left right determination factor 1): involved in, IEA; ISO

GO term: negative regulation of nodal signaling pathway
Any process that stops, prevents or reduces the frequency, rate or extent of nodal signaling pathway.
Identifier: GO:1900108
Synonyms: down regulation of nodal signaling; down regulation of nodal signaling pathway; down-regulation of nodal signaling; down-regulation of nodal signaling pathway; downregulation of nodal signaling; downregulation of nodal signaling pathway
Parent terms: is a negative regulation of activin receptor signaling pathway; is a regulation of nodal signaling pathway
Regulates: negatively regulates nodal signaling pathway
